Organism: Homo sapiens
Source: DGIdb

Targets (15):
- TUBA1A (tubulin alpha 1a): modulator; ChEMBL
- TUBA1B (tubulin alpha 1b): modulator; ChEMBL
- TUBA1C (tubulin alpha 1c): modulator; ChEMBL
- TUBA3C (tubulin alpha 3c): modulator; ChEMBL
- TUBA3E (tubulin alpha 3e): modulator; ChEMBL
- TUBA4A (tubulin alpha 4a): modulator; ChEMBL
- TUBB (tubulin beta class I): modulator; ChEMBL
- TUBB1 (tubulin beta 1 class VI): modulator; ChEMBL
- TUBB2A (tubulin beta 2A class IIa): modulator; ChEMBL
- TUBB2B (tubulin beta 2B class IIb): modulator; ChEMBL
- TUBB3 (tubulin beta 3 class III): modulator; ChEMBL
- TUBB4A (tubulin beta 4A class IVa): modulator; ChEMBL
- TUBB4B (tubulin beta 4B class IVb): modulator; ChEMBL
- TUBB6 (tubulin beta 6 class V): modulator; ChEMBL
- TUBB8 (tubulin beta 8 class VIII): modulator; ChEMBL

Compound: PACLITAXEL DOCOSAHEXAENOIC ACID
